EDRF1 (Homo sapiens): relations recorded in curated interaction databases

EDRF1 interacts with AAGAB (IntAct/BioGRID) [PMID 26186194, 28514442, 33961781]; AIPL1 (BioGRID) [PMID 33961781]; ANAPC2 (BioGRID) [PMID 34079125]; APP (IntAct) [PMID 32814053]; ATXN1 (IntAct) [PMID 32814053]; ATXN3 (IntAct) [PMID 32814053]; BAG1 (BioGRID) [PMID 33961781]; BAG2 (BioGRID) [PMID 33961781]; BAX (IntAct/BioGRID) [PMID 26496610]; BCL2L1 (IntAct/BioGRID) [PMID 21900206]; C6orf141 (IntAct/BioGRID) [PMID 28514442]; C8orf33 (IntAct/BioGRID) [PMID 21900206]; CAPZB (BioGRID) [PMID 35271311]; CCT8L2 (BioGRID) [PMID 33961781]; CDC23 (IntAct/BioGRID) [PMID 26496610]; CDK13 (IntAct/BioGRID) [PMID 26186194, 28514442]; CDK20 (BioGRID) [PMID 33961781]; CHORDC1 (IntAct/BioGRID) [PMID 26186194, 28514442, 33961781]; CNOT11 (IntAct/BioGRID) [PMID 28514442, 33961781]; CPXM2 (BioGRID) [PMID 33961781]; CUL2 (IntAct/BioGRID) [PMID 21145461]; CYS1 (BioGRID) [PMID 33961781]; D2HGDH (BioGRID) [PMID 33961781]; DCTN2 (BioGRID) [PMID 34079125]; DCTN3 (BioGRID) [PMID 33961781].
EDRF1 interacts with DISC1 (IntAct) [PMID 31413325]; DNAJA1 (BioGRID) [PMID 33957083]; DNAJA2 (BioGRID) [PMID 33957083]; DNAJB3 (BioGRID) [PMID 33961781]; DNAJB5 (BioGRID) [PMID 33957083]; DNAJC13 (IntAct/BioGRID) [PMID 27173435]; DNAJC5 (BioGRID) [PMID 33957083]; DNAJC7 (BioGRID) [PMID 33957083]; DUSP23 (IntAct/BioGRID) [PMID 21900206]; EEF1AKMT3 (BioGRID) [PMID 33961781]; EIF3B (BioGRID) [PMID 35271311]; EIF4A1 (BioGRID) [PMID 35271311]; ESR1 (IntAct/BioGRID) [PMID 31527615]; EXOC5 (IntAct/BioGRID) [PMID 21516116, 25416956]; FBXO31 (IntAct/BioGRID) [PMID 26496610]; FKBPL (IntAct/BioGRID) [PMID 28514442, 33961781]; FYB2 (IntAct/BioGRID) [PMID 27173435]; GAK (IntAct/BioGRID) [PMID 26496610]; GATD1 (IntAct/BioGRID) [PMID 28514442, 33961781]; GEMIN7 (IntAct/BioGRID) [PMID 21900206]; GSTO2 (IntAct/BioGRID) [PMID 28514442, 33961781]; HSP90AA1 (IntAct/BioGRID) [PMID 19875381, 33961781]; HSP90AB1 (BioGRID) [PMID 33961781]; HSPA1A (BioGRID) [PMID 33957083, 33961781]; HSPA1B (BioGRID) [PMID 33957083, 33961781].
EDRF1 interacts with HSPA1L (BioGRID) [PMID 33957083]; HSPA2 (BioGRID) [PMID 33957083, 33961781]; HSPA7 (BioGRID) [PMID 33957083, 33961781]; HSPA8 (IntAct/BioGRID) [PMID 25036637, 28514442, 29568061, 33961781]; HSPBP1 (IntAct/BioGRID) [PMID 26186194, 28514442, 33961781, 35271311]; HTT (IntAct) [PMID 32814053]; IRF2BP1 (IntAct/BioGRID) [PMID 27173435]; LAMTOR1 (BioGRID) [PMID 34079125]; LCK (BioGRID) [PMID 34079125]; LTO1 (BioGRID) [PMID 33961781]; MAB21L1 (IntAct/BioGRID) [PMID 26186194, 28514442, 33961781]; MAB21L2 (IntAct/BioGRID) [PMID 26186194, 28514442, 33961781]; MAP2K2 (BioGRID) [PMID 33961781]; MED4 (IntAct/BioGRID) [PMID 25281560]; MEX3B (BioGRID) [PMID 29395067]; MLF1 (IntAct/BioGRID) [PMID 27173435]; MYH6 (IntAct/BioGRID) [PMID 26496610]; NABP2 (IntAct/BioGRID) [PMID 26496610]; NDC80 (BioGRID) [PMID 34079125]; NEK2 (IntAct/BioGRID) [PMID 21900206]; NMT1 (IntAct/BioGRID) [PMID 27173435]; NPAS1 (BioGRID) [PMID 33961781]; NPAS2 (BioGRID) [PMID 33961781]; PFDN1 (IntAct/BioGRID) [PMID 21900206]; PHYH (IntAct) [PMID 32814053].
EDRF1 interacts with PLEKHA2 (BioGRID) [PMID 33961781]; PLEKHA4 (BioGRID) [PMID 31091453]; PLEKHG7 (BioGRID) [PMID 33961781]; QKI (BioGRID) [PMID 33961781]; RIGI (BioGRID) [PMID 32513696]; SIL1 (IntAct/BioGRID) [PMID 28514442, 33961781]; SQSTM1 (BioGRID) [PMID 34079125]; STK35 (BioGRID) [PMID 33961781]; SYCE1 (IntAct/BioGRID) [PMID 25416956]; TBCE (IntAct/BioGRID) [PMID 27173435]; TCF12 (IntAct/BioGRID) [PMID 25416956]; THUMPD3 (IntAct/BioGRID) [PMID 28514442, 33961781]; TMEM266 (IntAct/BioGRID) [PMID 28514442]; TNRC6A (BioGRID) [PMID 29395067]; TNRC6B (BioGRID) [PMID 29395067]; TRAPPC12 (IntAct/BioGRID) [PMID 26186194, 28514442, 33961781]; TTC4 (IntAct/BioGRID) [PMID 25036637, 26186194, 28514442, 33961781]; TTC9C (BioGRID) [PMID 33961781]; TUSC2 (BioGRID) [PMID 33961781]; UBXN6 (BioGRID) [PMID 33961781]; WFS1 (IntAct) [PMID 32814053]; YWHAG (IntAct/BioGRID) [PMID 36931259]; YWHAH (IntAct/BioGRID) [PMID 36931259]; ZDHHC17 (IntAct/BioGRID) [PMID 24705354]; ZNF414 (IntAct/BioGRID) [PMID 26186194, 28514442, 33961781].